Organism: Danio rerio
Source: Alliance of Genome Resources disease annotations
Further genes annotated only to more specific terms: 2200
Evidence codes: IEA electronic annotation; TAS traceable author statement

Associated genes (267):
- abcg2a: implicated via orthology, IEA based on st (Dme)
- aco2: implicated via orthology, IEA based on ACO1 (Sce)
- afg3l2: implicated via orthology, IEA based on Afg3l2 (Dme)
- agtpbp1: implicated via orthology, IEA based on AGTPBP1 (Hsa)
- aimp1a (aminoacyl tRNA synthetase complex interacting multifunctional protein 1a): marker via orthology, IEA based on Aimp1 (Rno)
- aimp1b: marker via orthology, IEA based on Aimp1 (Rno)
- appa: implicated via orthology, IEA based on APP (Hsa)
- appb: implicated via orthology, IEA based on APP (Hsa)
- ar: implicated via orthology, IEA based on AR (Hsa)
- asic1a: implicated via orthology, IEA based on deg-1 (Cel), mec-4 (Cel)
- asic1b: implicated via orthology, IEA based on deg-1 (Cel), mec-4 (Cel)
- asic1c: implicated via orthology, IEA based on deg-1 (Cel), mec-4 (Cel)
- asic2: implicated via orthology, IEA based on deg-1 (Cel), mec-4 (Cel)
- asic4a: implicated via orthology, IEA based on deg-1 (Cel), mec-4 (Cel)
- asic4b: implicated via orthology, IEA based on deg-1 (Cel), mec-4 (Cel)
- atat1: implicated via orthology, IEA based on mec-17 (Cel)
- atg7: marker via orthology, IEA based on Atg7 (Rno)
- atxn10: implicated via orthology, IEA based on ATXN10 (Hsa)
- atxn1a: implicated via orthology, IEA based on ATXN1 (Hsa)
- atxn1b: implicated via orthology, IEA based on ATXN1 (Hsa)
- atxn3: implicated via orthology, IEA based on ATXN3 (Hsa)
- bcl11aa: implicated via orthology, IEA based on Cph (Dme)
- borcs8: implicated, TAS PMID:42012897
- bsna (bassoon presynaptic cytomatrix protein a): implicated via orthology, IEA based on Bsn (Rno)
- bsnb: implicated via orthology, IEA based on Bsn (Rno)
- c3a.1: marker via orthology, IEA based on C3 (Rno)
- c3a.2: marker via orthology, IEA based on C3 (Rno)
- c3a.4: marker via orthology, IEA based on C3 (Rno)
- cat: marker via orthology, IEA based on Cat (Rno)
- cd40: implicated via orthology, IEA based on Cd40 (Rno)
- cd40lg: marker via orthology, IEA based on Cd40lg (Rno)
- cdk5r1a: implicated via orthology, IEA based on Cdk5α (Dme)
- cdk5r2a: implicated via orthology, IEA based on Cdk5α (Dme)
- cdk5r2b (cyclin dependent kinase 5, regulatory subunit 2b (p39)): implicated via orthology, IEA based on Cdk5α (Dme)
- cdnf: implicated via orthology, IEA based on Manf (Dme)
- cebpb: marker via orthology, IEA based on Cebpb (Rno)
- cep89 (centrosomal protein 89): implicated via orthology, IEA based on Cep89 (Dme)
- clec16a: implicated via orthology, IEA based on Clec16a (Mmu)
- csf1ra: implicated via orthology, IEA based on CSF1R (Hsa)
- csf1rb: implicated via orthology, IEA based on CSF1R (Hsa)
- csnk1a1: implicated via orthology, IEA based on HRR25 (Sce)
- csnk1da: implicated via orthology, IEA based on HRR25 (Sce)
- csnk1db: implicated via orthology, IEA based on HRR25 (Sce)
- csnk1e: implicated via orthology, IEA based on HRR25 (Sce)
- degs1: implicated via orthology, IEA based on ifc (Dme)
- dnajb1a: implicated via orthology, IEA based on DNAJB1 (Hsa), DnaJ-1 (Dme)
- dnajb1b: implicated via orthology, IEA based on DNAJB1 (Hsa), DnaJ-1 (Dme)
- dnajb4: implicated via orthology, IEA based on DnaJ-1 (Dme)
- dnajb5: implicated via orthology, IEA based on DnaJ-1 (Dme)
- dvl1a: implicated via orthology, IEA based on dsh (Dme)
- dvl1b: implicated via orthology, IEA based on dsh (Dme)
- dvl2: implicated via orthology, IEA based on dsh (Dme)
- dync1h1: implicated via orthology, IEA based on Dhc64C (Dme)
- eefsec: implicated via orthology, IEA based on eEFSec (Dme)
- eif2ak2: implicated via orthology, IEA based on EIF2AK2 (Hsa)
- epoa (erythropoietin a): implicated via orthology, IEA based on EPO (Hsa)
- epob: implicated via orthology, IEA based on EPO (Hsa)
- esrp1: implicated via orthology, IEA based on sym-2 (Cel)
- esrp2: implicated via orthology, IEA based on sym-2 (Cel)
- ewsr1a: implicated via orthology, IEA based on EWSR1 (Hsa)
- ewsr1b: implicated via orthology, IEA based on EWSR1 (Hsa)
- fat4: implicated via orthology, IEA based on ft (Dme)
- fig4a: implicated via orthology, IEA based on FIG4 (Dme)
- fus: implicated via orthology, IEA based on FUS (Hsa)
- gc: marker via orthology, IEA based on GC (Hsa)
- gga3a: implicated via orthology, IEA based on Gga (Dme)
- got2a: marker via orthology, IEA based on Got2 (Rno)
- got2b (glutamic-oxaloacetic transaminase 2b, mitochondrial): marker via orthology, IEA based on Got2 (Rno)
- gria1a: implicated via orthology, IEA based on glr-1 (Cel)
- gria1b: implicated via orthology, IEA based on glr-1 (Cel)
- gria2a: implicated via orthology, IEA based on glr-1 (Cel)
- gria3a: implicated via orthology, IEA based on glr-1 (Cel)
- gria3b: implicated via orthology, IEA based on glr-1 (Cel)
- gria4a: implicated via orthology, IEA based on glr-1 (Cel)
- grik1b: implicated via orthology, IEA based on glr-1 (Cel)
- grin1a: implicated via orthology, IEA based on nmr-1 (Cel)
- gsk3ab: implicated via orthology, IEA based on sgg (Dme)
- gsk3ba: implicated via orthology, IEA based on sgg (Dme)
- hap1: implicated via orthology, IEA based on milt (Dme)
- hnrnpa1a: implicated via orthology, IEA based on Hrb98DE (Dme)
- hnrnpa1b: implicated via orthology, IEA based on Hrb98DE (Dme)
- hnrnpa3: implicated via orthology, IEA based on Hrb98DE (Dme)
- hpdl: implicated via orthology, IEA based on Hpdl (Mmu)
- hsf2: implicated via orthology, IEA based on hsf-1 (Cel)
- hsf4: implicated via orthology, IEA based on hsf-1 (Cel)
- hspa4a: implicated via orthology, IEA based on Hsp110 (Dme)
- hspa4b: implicated via orthology, IEA based on Hsp110 (Dme)
- hspa4l: implicated via orthology, IEA based on HSPA4L (Hsa)
- hspb15: implicated via orthology, IEA based on hsp-16.1 (Cel)
- htt: implicated via orthology, IEA based on HTT (Hsa), htt (Dme)
- ireb2: implicated via orthology, IEA based on IREB2 (Hsa)
- kif5ab: implicated via orthology, IEA based on Khc (Dme)
- kif5ba: implicated via orthology, IEA based on Khc (Dme)
- kif5c: implicated via orthology, IEA based on Khc (Dme)
- lats1: implicated via orthology, IEA based on wts (Dme)
- lats2: implicated via orthology, IEA based on wts (Dme)
- letm1: implicated via orthology, IEA based on LETM1 (Hsa)
- lrrk2 (leucine-rich repeat kinase 2): implicated via orthology, IEA based on Lrrk2 (Rno)
- manf (mesencephalic astrocyte-derived neurotrophic factor): implicated via orthology, IEA based on Manf (Dme)
- mapta (microtubule-associated protein tau a): implicated via orthology, IEA based on MAPT (Hsa), tau (Dme)
- maptb: implicated via orthology, IEA based on MAPT (Hsa), tau (Dme)
- mark1: implicated via orthology, IEA based on par-1 (Dme)
- mark2a: implicated via orthology, IEA based on par-1 (Dme)
- mark2b: implicated via orthology, IEA based on par-1 (Dme)
- mark3a: implicated via orthology, IEA based on par-1 (Dme)
- mark3b: implicated via orthology, IEA based on par-1 (Dme)
- mark4a: implicated via orthology, IEA based on par-1 (Dme)
- mark4b (MAP/microtubule affinity-regulating kinase 4b): implicated via orthology, IEA based on par-1 (Dme)
- mars2: implicated via orthology, IEA based on MetRS-m (Dme)
- mcoln1b: implicated via orthology, IEA based on Trpml (Dme)
- mcoln2: implicated via orthology, IEA based on Trpml (Dme)
- mcoln3a: implicated via orthology, IEA based on Trpml (Dme)
- mcoln3b: implicated via orthology, IEA based on Trpml (Dme)
- mef2aa: implicated via orthology, IEA based on Mef2 (Dme)
- mef2ab: implicated via orthology, IEA based on Mef2 (Dme)
- mef2b: implicated via orthology, IEA based on Mef2 (Dme)
- mef2ca: implicated via orthology, IEA based on Mef2 (Dme)
- mef2cb: implicated via orthology, IEA based on Mef2 (Dme)
- mef2d: implicated via orthology, IEA based on Mef2 (Dme)
- megf10: implicated via orthology, IEA based on drpr (Dme)
- megf11: implicated via orthology, IEA based on drpr (Dme)
- micu1: implicated via orthology, IEA based on micu-1 (Cel)
- mtmr10: implicated via orthology, IEA based on mtm-10 (Cel)
- mtmr11: implicated via orthology, IEA based on mtm-10 (Cel)
- mtmr12: implicated via orthology, IEA based on mtm-10 (Cel)
- myca (MYC proto-oncogene, bHLH transcription factor a): implicated via orthology, IEA based on Myc (Dme)
- mycb: implicated via orthology, IEA based on Myc (Dme)
- mylipa: implicated via orthology, IEA based on dnr1 (Dme)
- mylipb: implicated via orthology, IEA based on dnr1 (Dme)
- nfkb2: implicated via orthology, IEA based on Rel (Dme)
- nhlrc2: implicated via orthology, IEA based on NHLRC2 (Hsa)
- nmnat1: implicated via orthology, IEA based on Nmnat (Dme)
- notch1a: implicated via orthology, IEA based on N (Dme)
- notch1b: implicated via orthology, IEA based on N (Dme)
- notch3 (notch receptor 3): implicated via orthology, IEA based on N (Dme)
- nploc4: implicated via orthology, IEA based on Npl4 (Dme)
- nrd1a: implicated via orthology, IEA based on Nrd1 (Dme)
- nup50: implicated via orthology, IEA based on Nup50 (Dme)
- pacsin1a: implicated via orthology, IEA based on sdpn-1 (Cel)
- pacsin1b: implicated via orthology, IEA based on sdpn-1 (Cel)
- pacsin3: implicated via orthology, IEA based on sdpn-1 (Cel)
- pik3cb: implicated via orthology, IEA based on Pi3K92E (Dme)
- pik3cd: implicated via orthology, IEA based on Pi3K92E (Dme)
- pla2g6: implicated via orthology, IEA based on iPLA2-VIA (Dme)
- pnpla6: implicated via orthology, IEA based on sws (Dme)
- pnpla7b: implicated via orthology, IEA based on sws (Dme)
- pon1: implicated via orthology, IEA based on poml-1 (Cel)
- pon2 (paraoxonase 2): implicated via orthology, IEA based on poml-1 (Cel)
- ppcs: implicated via orthology, IEA based on Ppcs (Dme)
- prkag1: implicated via orthology, IEA based on SNF4Aγ (Dme)
- prkag2a: implicated via orthology, IEA based on SNF4Aγ (Dme)
- prkag3a: implicated via orthology, IEA based on SNF4Aγ (Dme)
- prkcaa: implicated via orthology, IEA based on pkc-2 (Cel)
- prkcab: implicated via orthology, IEA based on pkc-2 (Cel)
- prkcba (protein kinase C, beta a): implicated via orthology, IEA based on pkc-2 (Cel)
- prkcbb: implicated via orthology, IEA based on pkc-2 (Cel)
- prkcg: implicated via orthology, IEA based on pkc-2 (Cel)
- psen1: implicated via orthology, IEA based on Psn (Dme)
- psen2: implicated via orthology, IEA based on Psn (Dme)
- psma3: implicated via orthology, IEA based on Prosα7 (Dme)
- psma5 (proteasome 20S subunit alpha 5): implicated via orthology, IEA based on Prosα5 (Dme)
- psmb1: implicated via orthology, IEA based on Prosβ6 (Dme)
- psmb11a: implicated via orthology, IEA based on Prosβ5 (Dme)
- psmb11b: implicated via orthology, IEA based on Prosβ5 (Dme)
- psmb5: implicated via orthology, IEA based on Prosβ5 (Dme)
- psmb8a: implicated via orthology, IEA based on Prosβ5 (Dme)
- psmc1a: implicated via orthology, IEA based on Rpt2 (Dme)
- psmc1b: implicated via orthology, IEA based on Rpt2 (Dme)
- psmc4: implicated via orthology, IEA based on Rpt3 (Dme)
- psmd2: implicated via orthology, IEA based on Rpn1 (Dme)
- psmd6: implicated via orthology, IEA based on Rpn7 (Dme)
- psmd7: implicated via orthology, IEA based on Rpn8 (Dme)
- ptch2: implicated via orthology, IEA based on ptc (Dme)
- rasa1b: implicated via orthology, IEA based on vap (Dme)
- rhoaa: implicated via orthology, IEA based on Rho1 (Dme)
- rhoab: implicated via orthology, IEA based on Rho1 (Dme)
- rhoac: implicated via orthology, IEA based on Rho1 (Dme)
- rhoca: implicated via orthology, IEA based on Rho1 (Dme)
- rhocb: implicated via orthology, IEA based on Rho1 (Dme)
- rhot1a: implicated via orthology, IEA based on Miro (Dme)
- rhot1b: implicated via orthology, IEA based on Miro (Dme)
- rhot2: implicated via orthology, IEA based on Miro (Dme)
- rnf41: implicated via orthology, IEA based on elgi (Dme)
- sarm1: implicated via orthology, IEA based on Sarm (Dme)
- sco2: implicated via orthology, IEA based on Scox (Dme)
- sdha: implicated via orthology, IEA based on SDH1 (Sce)
- septin4a: implicated via orthology, IEA based on Septin4 (Dme)
- septin4b: implicated via orthology, IEA based on Septin4 (Dme)
- septin5a: implicated via orthology, IEA based on Septin4 (Dme)
- septin5b: implicated via orthology, IEA based on Septin4 (Dme)
- serf2b (small EDRK-rich factor 2b): implicated via orthology, IEA based on YDL085C-A (Sce)
- si:ch211-260e23.7: implicated via orthology, IEA based on CG3740 (Dme)
- si:ch211-260e23.8: implicated via orthology, IEA based on CG3740 (Dme)
- si:ch211-51c14.1: implicated via orthology, IEA based on sdpn-1 (Cel)
- si:dkey-18a10.3: implicated via orthology, IEA based on hsf-1 (Cel)
- si:dkey-71l1.1: implicated via orthology, IEA based on Tom40 (Dme)
- si:dkeyp-92c9.2: implicated via orthology, IEA based on Cdk5α (Dme)
- skp1: implicated via orthology, IEA based on SkpA (Dme)
- slc17a6a: implicated via orthology, IEA based on VGlut1 (Dme)
- slc17a6b: implicated via orthology, IEA based on VGlut1 (Dme)
- slc17a7a: implicated via orthology, IEA based on VGlut1 (Dme)
- slc17a7b: implicated via orthology, IEA based on VGlut1 (Dme)
- slc17a8: implicated via orthology, IEA based on VGlut1 (Dme)
- slc1a1: implicated via orthology, IEA based on Eaat1 (Dme)
- slc1a2a: implicated via orthology, IEA based on glt-3 (Cel)
- slc1a2b (solute carrier family 1 member 2b): implicated via orthology, IEA based on glt-3 (Cel)
- slc1a3a: implicated via orthology, IEA based on Eaat1 (Dme)
- slc1a3b: implicated via orthology, IEA based on Eaat1 (Dme)
- slc1a4: implicated via orthology, IEA based on Eaat1 (Dme)
- slc1a5 (solute carrier family 1 member 5): implicated via orthology, IEA based on Eaat1 (Dme)
- slc1a6: implicated via orthology, IEA based on Eaat1 (Dme)
- slc1a7a: implicated via orthology, IEA based on Eaat1 (Dme)
- slc1a7b: implicated via orthology, IEA based on Eaat1 (Dme)
- slc1a8b (solute carrier family 1 member 8b): implicated via orthology, IEA based on Eaat1 (Dme)
- slc1a9 (solute carrier family 1 member 9): implicated via orthology, IEA based on glt-3 (Cel)
- slc25a39: implicated via orthology, IEA based on Shawn (Dme)
- slc25a40: implicated via orthology, IEA based on Shawn (Dme)
- slc25a42: implicated via orthology, IEA based on SLC25A42 (Hsa)
- slc5a6a (solute carrier family 5 member 6a): implicated via orthology, IEA based on SLC5A6 (Hsa)
- slc5a6b: implicated via orthology, IEA based on SLC5A6 (Hsa)
- stk3: implicated via orthology, IEA based on hpo (Dme)
- tardbpa: implicated via orthology, IEA based on TARDBP (Hsa), TBPH (Dme)
- tardbpb (TAR DNA binding protein b): implicated via orthology, IEA based on TARDBP (Hsa), TBPH (Dme)
- tbc1d24: implicated via orthology, IEA based on sky (Dme)
- tbp (TATA box binding protein): implicated via orthology, IEA based on Tbp (Dme)
- tbpl2: implicated via orthology, IEA based on Tbp (Dme)
- tmem150b: implicated via orthology, IEA based on W03A5.2 (Cel)
- tollip: implicated via orthology, IEA based on CUE5 (Sce)
- tomm40: implicated via orthology, IEA based on Tom40 (Dme)
- tomm40l: implicated via orthology, IEA based on Tom40 (Dme)
- tpi1a: implicated via orthology, IEA based on Tpi (Dme)
- tpi1b: implicated via orthology, IEA based on Tpi (Dme)
- trabd: implicated via orthology, IEA based on Trabd (Dme)
- trak1a: implicated via orthology, IEA based on milt (Dme)
- trak1b: implicated via orthology, IEA based on milt (Dme)
- trpc1: implicated via orthology, IEA based on trp (Dme)
- trpc4a: implicated via orthology, IEA based on trp (Dme)
- trpc4b: implicated via orthology, IEA based on trp (Dme)
- trpc5a: implicated via orthology, IEA based on trp (Dme)
- tspan6: implicated via orthology, IEA based on tsp-17 (Cel)
- ubqln4: implicated via orthology, IEA based on Ubqn (Dme)
- ubr1: implicated via orthology, IEA based on UBR1 (Sce)
- ubr2: implicated via orthology, IEA based on UBR1 (Sce)
- ufd1l (ubiquitin recognition factor in ER associated degradation 1): implicated via orthology, IEA based on Ufd1 (Dme)
- vapa: implicated via orthology, IEA based on Vap33 (Dme)
- vapal: implicated via orthology, IEA based on Vap33 (Dme)
- vapb: implicated via orthology, IEA based on Vap33 (Dme)
- vcp (valosin containing protein): implicated via orthology, IEA based on TER94 (Dme)
- vdac1: implicated via orthology, IEA based on porin (Dme)
- vdac2: implicated via orthology, IEA based on porin (Dme)
- vdac3: implicated via orthology, IEA based on porin (Dme)
- wwtr1: implicated via orthology, IEA based on yki (Dme)
- yap1: implicated via orthology, IEA based on yki (Dme)
- ybx1: implicated via orthology, IEA based on cey-2 (Cel), cey-3 (Cel)
- zgc:101715: implicated via orthology, IEA based on CG3740 (Dme), Nazo (Dme)
- zgc:110339: implicated via orthology, IEA based on sni (Dme)
- zgc:112052: implicated via orthology, IEA based on CG3740 (Dme)
- zgc:112146: implicated via orthology, IEA based on sni (Dme)
- zgc:123284: implicated via orthology, IEA based on sni (Dme)
- zgc:136908: implicated via orthology, IEA based on TER94 (Dme)
- zgc:158868: implicated via orthology, IEA based on sni (Dme)
- zgc:162239 (zgc:162239): implicated via orthology, IEA based on Septin4 (Dme)
- zgc:163083: implicated via orthology, IEA based on sni (Dme)
- zgc:172145: implicated via orthology, IEA based on FTL (Hsa)
- zgc:173594: implicated via orthology, IEA based on FTL (Hsa)
- zgc:56235: implicated via orthology, IEA based on porin (Dme)
- zgc:91999: implicated via orthology, IEA based on sdpn-1 (Cel)

Disease: neurodegenerative disease
A central nervous system disease that results in the progressive deterioration of function or structure of neurons.
Identifier: DOID:1289
Synonyms: central nervous system degenerative diseases; degenerative disease; Degenerative Neurologic Disease; degenerative neurologic diseases; Degenerative Neurologic Disorder; degenerative neurologic disorders
Parent terms: is a central nervous system disease; is a nervous system disease
Child terms with annotated genes: aceruloplasminemia (1); synucleinopathy (418); hereditary ataxia (218); pontocerebellar hypoplasia (32); stress-induced childhood-onset neurodegeneration with variable ataxia and seizures (1); childhood-onset neurodegeneration with brain atrophy (2); early-childhood-onset neurodegeneration with retinitis pigmentosa, sensorineural hearing loss, and demyelinating peripheral neuropathy (2); X-linked female-restricted neurodegenerative disorder with Parkinsonism and cognitive impairment (2); PEHO syndrome (2); neuronal intranuclear inclusion disease (1); neurodevelopmental disorder with regression, abnormal movements, loss of speech, and seizures (4); neurodegeneration with ataxia, dystonia, and gaze palsy, childhood-onset (1); agenesis of the corpus callosum with peripheral neuropathy (1); Huntington's disease-like 2 (2); neurodegeneration with brain iron accumulation (28); secondary Parkinson disease (1); olivopontocerebellar atrophy (10); motor neuron disease (276); demyelinating disease (234); multiple system atrophy (23); prion disease (32); tauopathy (613); Nervous System Heredodegenerative Disorders (1058); Nervous System Paraneoplastic Syndromes (27); TDP-43 Proteinopathies (223); primary cerebellar degeneration (226); eye degenerative disease (465)
